# MP_DECREASED_DN3_THYMOCYTE_NUMBER

Organism: Mus musculus
Source: MSigDB 2026.2.Mm, Mammalian Phenotype Ontology

reduced number of thymocytes that have the cell surface marker phenotype CD4-negative, CD8-negative, CD44-negative, and CD25-positive and expressing the T cell receptor beta-chain in complex with the pre-T cell receptor alpha chain.

Members (5):
- Msi2 (musashi RNA-binding protein 2)
- Zbtb1 (zinc finger and BTB domain containing 1)
- Ikzf1 (IKAROS family zinc finger 1)
- Lrrc8a (leucine rich repeat containing 8A VRAC subunit A)
- Tsc22d3 (TSC22 domain family, member 3)

Exact source: MP:0010134
